# OVTOKO

Organism: Homo sapiens
Source: Harmonizome dataset DepMap CRISPR Gene Dependency
Set type: cell line
Association: gene-cell line associations by sensitivity of cell line to gene knockdown
Measurement: relative cell proliferation

cell line derived from Ovarian Carcinoma Metastasis (Cell Model Passports, SIDM00425)

Genes (1101):
ACER3, PPP1R9A, LAPTM4A, FOXE1, FTO, ABCA1, LRRCC1, BLCAP, ADAMTS12, NTNG2, CCDC71, SPSB2, SLC12A4, SLC6A1, PHACTR2, LRIT3, TPGS2, LTK, ZNF280C, NECAB2, YY1AP1, ZNF747, TYSND1, SETBP1, TAAR5,
CAVIN2, UCP3, EGFL8, NCK2, SCNN1B, TCF15, CCDC34, WNT8B, RAET1E, BAZ2A, TMED4, ADH6, HBEGF, SEC31B, SPOCK1, TAPBPL, S100A9, MAGEA8, HHATL, HEYL, CCN2, TMC7, MECOM, RBM26, KCNK3,
FMNL2, C16orf89, SEMA3E, MFAP5, KASH5, SFI1, ASPG, CEACAM16, IL38, KIAA1191, CLN8, ARL3, GSK3A, DLX5, TRIM55, RNF167, QPCTL, TRPM2, HSPA2, ZKSCAN3, LRCH1, SYTL4, TMED8, RNF138, DZIP1L,
RTL9, C4orf46, C22orf23, GPR39, DGKE, LCA5L, MOSPD1, SYNGR4, SLC35F6, EPHA1, HBZ, SCUBE1, ZMYM6, DGCR6, CES2, UCHL3, PHLDA2, SLC26A1, SPRY3, NUDT19, NICN1, HM13, ZXDB, COL4A6, UBE2V2,
KCND1, TST, FCRL3, APOC1, PLCD4, PDZD2, S100A1, CCNI, FUT2, KCNQ4, RHOD, TMEM186, LRRN4CL, MRFAP1, ANKRD16, SPACA4, UBQLN3, SMIM1, WDSUB1, HOXB3, CYP2W1, VAMP3, SYNE3, CRH, PUM2,
GREM1, RABAC1, ANKS3, PLAGL1, PCDHGA4, TRPA1, IQCK, NDN, DAZAP2, YAF2, ROBO2, LYAR, PRDM7, MAZ, MEOX1, ARMCX4, EPDR1, NOS2, TMEM14B, CPEB1, JUND, OBSL1, C5orf47, ZNF385A, SYT7,
LYRM9, LRIT1, SLC24A1, PGBD2, COA8, PSMB10, LAMA3, PDLIM4, LBX2, VCPKMT, GXYLT1, SBF2, SCHIP1, STEAP3, STBD1, CD44, ZFPL1, DLX6, HOMEZ, CSKMT, TAX1BP1, MMP25, SEC24B, SZRD1, SAYSD1,
SFRP4, ATOH7, SPG7, MBNL2, CLEC4D, TXNL1, GNB2, TNFSF14, CASKIN2, ADCY9, PSD4, ANPEP, NUCB1, TMEFF2, MTHFD2, OTOP2, GNB4, GRK6, PGM2L1, GFRA2, COMMD2, CTNS, C2orf42, UBXN4, TAS1R1,
PARD6G, GALNT16, SLC6A7, KIDINS220, MYO9A, MGST2, SLIT3, MYO1B, NENF, GPD1, GSTA4, LHFPL6, TMEM91, SAMD15, CTDSPL2, MAP7D1, RBL2, SLC23A1, ZKSCAN7, XIRP1, ETFA, HES5, CCL3L3, ENAH, ANXA8,
CXCL16, SLC8A2, ADGRE1, B3GNT6, CMTM2, FOXS1, CCR9, DLGAP5, RNF217, TMEM200A, BDKRB2, SYNE4, DYNLT4, CFAP251, LRGUK, EN1, TK2, TCF19, PRLR, DHX34, CDH18, CHRNA7, KIF3C, ZDHHC24, MYH11,
SOCS1, AQP10, MRAP, SLC22A8, OR10J1, MISP, PTPRJ, DVL2, HOXA13, OR2AT4, CHLSN, ARAP1, FSTL4, WDR13, XKRX, PRRC2B, KLF6, KLHL9, C16orf96, PIK3R1, C11orf52, ZNF512B, IRF2BPL, WDR87, TTN,
ITGA3, POU6F1, PILRA, WBP2, CCL21, TEX35, KCNH2, KLK14, TMEM60, SPINDOC, ABCB11, TSPYL2, CYP2B6, TAGLN2, ABCB6, CTSE, PHLPP1, RPH3AL, LHPP, SLC7A3, KHDRBS1, HSPB9, CHRNA4, CLDN1, STX1A,
ZFAND6, GRTP1, CNGA2, SAP30, HNMT, FYN, GGT6, FOSL2, TMEM132D, ING2, GOT1L1, SCARB2, PDGFC, RBMS1, NT5C, TAL1, MAS1L, SLC5A6, PLEKHF1, CCDC117, LARGE1, ZNF212, ZHX3, HIF1AN, PLA2G2F,
PCCA, CD109, KHDC3L, TMEM236, NTN3, PLEKHG2, PRNP, ZNF384, PAX8, EDAR, CORIN, ADGRA1, PRR15L, DBI, MKS1, WDR44, ANXA1, NFATC3, HKDC1, TTC21B, CHCHD6, CYTH2, PYCR1, ZNF276, KHK,
PCDHAC2, XTBD1, NPTXR, KCNN1, NSUN7, PAFAH1B3, KIAA0586, ACAD11, AP1G2, ASH1L, ALDH1A3, TMEM127, OR5P2, LRCH3, TTC16, HMHB1, SLC17A4, AKR1B1, ANKRD17, CAP2, DORIP1, LASP1, APOB, DOC2A, DENND1C,
UBE2O, SLC25A34, IGFBPL1, OPN3, SYT12, PLXDC1, CYP19A1, WDR83OS, ACP6, MSRB2, NPY5R, HPS5, DEFB135, TMEM115, EHMT1, EVX1, AK7, APMAP, BRWD1, DHRS7, SLC6A16, MDP1, MFAP3L, ZNF638, CCDC85B,
FAM174A, FBXO47, FNDC11, SLC22A13, FUOM, ADH1B, RTN4, DUSP19, RNF141, PM20D1, PKDCC, SAC3D1, CLRN3, GSDMB, DEFB132, CFAP43, MIEN1, NNMT, LCT, ZNF205, BBS1, TP53BP2, HYAL3, TMT1B, APRT,
CHST10, ARRB1, XKR6, SCAMP4, LAMB2, TMEM229B, XPR1, SALL2, ZFP69B, SLC27A4, SH3RF2, SHMT2, HPRT1, NAA16, KCTD5, ADK, ATRNL1, SLC25A39, VAMP8, PPP1R16B, NEUROG1, MOB3C, TMEM87B, FAS, TFDP3,
ZBTB3, LOXHD1, SLC17A5, UBE2E1, ADGRD1, APOL6, LGALS3BP, GNAT1, KREMEN1, BBS4, SRSF5, BCL7C, LZTS2, GPHA2, CHAC1, FCHSD1, KDELR3, ITGB8, CILP2, ZNF622, RDH8, RBM34, SAMD4A, PITPNA, TMEM47,
AHCYL2, CBX7, SYNDIG1, PRRC2C, NCLN, TKFC, HMCES, TSPAN4, PTX4, ZSWIM7, APOC2, LOC105375355, CEP63, MRFAP1L1, TRPT1, CIB2, CLEC11A, P4HA3, PROCA1, ZC3H12B, UGGT1, TCF23, HNRNPUL2, RGS2, SYT13,
SEC16B, CHD7, LTB4R, PRR23B, RAB11FIP2, RAB18, SSR1, SLC25A33, CAND2, AHRR, CPZ, ALDH1L1, DENND6A, CCKAR, KRTAP1-4, GPR180, MAGIX, MCIDAS, CFAP418, CEP295, TM6SF2, DSTYK, MT1F, TWSG1, FHL2,
H3C1, SERPINB5, PRSS38, FOXJ2, SMG9, CD276, GORASP1, THRB, MITD1, OR6N1, SLCO3A1, SHISA3, TDRD7, EGLN1, IDNK, IFT70B, GLOD4, RIMKLA, TLR2, IQCC, GPR88, MEI1, SPMIP5, ATG4A, ANP32B,
TEX22, MAVS, FMO4, MTARC1, SOX17, VEGFB, TRIOBP, AGFG2, DNAL1, RELT, CDC42EP1, CCRL2, HAP1, DSE, BTN2A2, SPMAP2L, EVI5L, TMEM81, SHISA2, MYL12B, CKAP2L, CYBA, C1orf115, CD164, TLR6,
OR5B12, UBFD1, OS9, LCN12, RNF166, PTOV1, OR6P1, PTPN13, MOG, SIRT1, KLK11, ZG16, ZBTB39, F11R, PCDHB5, NAB1, ATP11A, THUMPD2, STRA6, AKIP1, HHAT, PTH, PLEKHB1, LONRF1, YPEL4,
COQ10B, ATG9A, HCN3, PRKAR2A, SIGLEC1, ZNF550, RAB11FIP4, GSTO2, SH3BP2, SCARF1, SEMA3G, PRXL2C, HEXIM2, NAALADL1, ERAP2, KCTD7, UQCC1, CFAP97D1, RAB11B, PLIN3, MOK, TMEM108, C2orf69, RNLS, GGH,
TNKS, STRN4, MINK1, GIMAP2, PACSIN3, ARMC9, PCDHB11, FAM25A, CD34, GP9, E2F1, MUTYH, CAMP, HNRNPUL1, NAP1L5, ZBED4, ZNF195, CAMTA2, EHD2, GPR151, ZSCAN30, NDUFA5, OPN1LW, CAPG, TMEM185B,
BAZ1B, LRP5, GALT, OSGIN1, KIF5B, SAFB, PITPNM1, CFL2, TMEM14C, CD320, LZTFL1, CD63, TCEAL4, RXFP4, CA7, AGER, CHMP4A, ZNF786, LEMD1, KCNH6, SAAL1, KLHDC7A, TSSK4, PLSCR4, TBX6,
GSTA2, PPT1, SMAD6, APOOL, TRIM34, CLPTM1, SCPEP1, ZNF70, SLC16A1, IMPA2, FAHD2A, FADD, GSK3B, FITM1, RCC2, FAF1, SETD5, CLCF1, MYH14, SPSB1, EML2, SRXN1, MAPRE1, CEP43, IMMP2L,
TRIM54, CST3, OAS1, BFSP2, AIRE, PTP4A2, SLC9A3, STK3, ASIC4, EPAS1, HTR2C, ZNF155, PRKD1, SMCO4, CCDC87, LYRM1, MAGEA6, UBQLN2, RNASE1, SDCBP2, HCK, UQCC6, CBY2, TEX101, PPM1L,
SIL1, ZNF410, PPP1R3E, CTBS, TMPRSS7, PRICKLE1, FBXO3, PRICKLE3, ESM1, LTB4R2, NEU1, CDKL2, GAB2, ATP6V1E2, ADORA1, MYO18B, ZNF644, DOK7, GAS2L2, CDYL2, DLC1, FCRLA, RCAN2, RRAD, RHBDL1,
DUOXA2, UBE2E3, DBNDD1, FBXL19, PAK1, MAML1, GNRH1, TPRN, GRID2, PLBD2, NAGK, KIF2C, VCPIP1, HOXC10, DERL2, TMEM278, ARL6IP6, RSPH6A, EXOC3L1, PSMD5, ANKRD11, B9D1, STRN, DCAF12L2, CGB7,
ZNF689, H1-7, NHSL3, CDC50A, IL18BP, ANXA4, GDE1, MS4A7, PAQR7, SCGB1D2, TRPM3, HOXD13, MEGF6, SLC52A1, PSPC1, TMEM86B, JMJD7, MFSD12, OR5D16, TMC3, GSTP1, SEC22A, NUDT16, PDK1, MPP3,
MTX3, KIAA2013, MFSD6, HOMER2, RGSL1, HERC2, PLEKHM2, MYOM2, REX1BD, KLHL38, DHRS7B, OGG1, NCOA1, PREP, PNPLA3, SLC25A15, CDHR3, IRF2BP2, FAM47A, KLHL25, KLHDC8B, AP3S2, LETMD1, MGST1, ARAF,
TCIRG1, CDKL1, SLC16A12, CCDC9B, CYP2U1, DHDH, SLC15A3, FAM193B, BEND7, TRIM43, EHBP1L1, PUS10, BAG3, LCLAT1, ABHD8, SLC25A4, GYS2, KLHDC8A, ARL14, ERBB2, PRRG2, PITPNC1, BLTP2, SNX4, SYT11,
CLIP1, NUDT15, FGF2, VTN, RNF182, EPHX3, CKAP4, CES3, H3C3, ACKR1, H1-3, FAM177A1, PRMT2IP, TRMT61B, METTL25, LGALS9B, OR52W1, HDAC7, SH3GLB2, AKAP12, COP1, SMAGP, DLG5, SOX3, RSU1,
ECM2, CORO6, XYLT2, SYNPO2L, TSKU, CNOT7, RUFY3, TMEM59, AP3M1, DGAT1, TTR, TMEM200C, ZDHHC5, GDF11, MAN1A2, FAM53C, HOXA7, ALX4, GPR171, ARMC6, CLDND1, OR2M5, OR3A1, IGFN1, NUDT22,
PRR32, LMAN2, PBX1, COL16A1, KCNIP3, SLC25A23, SETX, SMYD5, NXPE3, ATP13A3, MATCAP1, ARK2C, SAGE1, PCDHAC1, SEC14L3, RPS6KA5, GATD1, CMIP, RBM43, COL8A1, GLIPR2, ADAM12, GABRD, CNBD2, ZNF264,
CAPN1, TBC1D2, SLC52A3, CAMK2G, ZNF511, HEY1, PCDHGC3, ALOX12, NCR3, VAT1, TBC1D26, RMI2, GPR148, BEGAIN, MAST3, ANKRD33, ST6GAL1, TXNDC16, GSTO1, RSPH9, PCDHGA11, SLC41A3, PIGH, ACOXL, VPS9D1,
MYL3, OCA2, NCOA4, STAT5A, ACTC1, PCDHA9, PPP1R21, RRP1B, MMP14, ZNF419, CDC14B, OR52B2, ZDHHC9, MYO1C, BHLHE40, LCMT1, DENND10, CNGA4, ZNF397, RNF121, ANKS4B, STAM2, LAT2, SELENOW, SPANXN5,
KDR, YIF1B, FAAP20, PHACTR4, SPHK2, HMGN3, XK, MMP17, SKOR1, CCDC12, ADRM1, ELMO2, TNFSF9, KCNK10, BRMS1L, TMEM239, RCBTB2, NMNAT3, KLF16, OLIG1, KCTD21, TM4SF4, GRPR, CCND3, SIRT2,
UXS1, RP1, WHR1, DPEP3, ETHE1, DNAJC21, ZSCAN29, C1QL3, GNAQ, LTN1, SLC2A11, VSIR, C8orf34, ANKRD52, FBF1, ZNF425, PIKFYVE, BTBD2, C10orf88, MZT2A, GOLGA6B, ZACN, ABR, NDUFS6, TSPAN13,
PDE7B, HNRNPR, CACNA1S, SLIT1, PRR15, CEP70, BPHL, TSPYL5, EAF2, MKLN1, PLP2, SMIM3, MTSS1, EXPH5, PIGL, TMEM125, APOA4, SCUBE2, CLEC1A, FBN3, TMEM35B, TFPT, PIDD1, DEFA6, TOM1,
NME2, ATP5MC2, PPM1D, MEGF10, ZFPM1, OFD1, ZNF658, SNX6, CLDN8, C17orf75, NFRKB, C8orf33, NAA40, FA2H, MAOA, ADA, KLHL24, TMEM160, CHPT1, L2HGDH, HOXB9, SETDB2, ASB7, ZYX, DEGS2,
TNFSF15, LTF, LACRT, DBN1, PNMA8A, AMN1, DNAH10, CD248, LAT, POU2F3, ELMOD3, ESYT1, RNF32, SFT2D3, TMEM256, MBNL3, SLC41A2, CEP131, BMP7, TMEM130, BTG2, TUBA3E, UQCR11, NCOA5, MAIP1,
RSAD1

Link: https://depmap.org/portal/cell_line/ACH-000663
